# regulation of cellular respiration

Organism: Homo sapiens
Source: Gene Ontology annotations
Aspect: biological process
Evidence codes: IDA direct assay; IEA electronic annotation; ISS sequence or structural similarity; TAS traceable author statement

Any process that modulates the frequency, rate or extent of cellular respiration, the enzymatic release of energy from organic compounds.

Genes annotated directly (4):
- STARD7 (StAR related lipid transfer domain containing 7): involved in, IDA PMID:28401922; IDA PMID:28821867; IDA PMID:29301859; IEA
- PRDM16 (PR/SET domain 16): involved in, ISS
- PNPT1 (polyribonucleotide nucleotidyltransferase 1): involved in, ISS; IEA
- NOS2 (nitric oxide synthase 2): involved in, TAS PMID:10450191

Further genes annotated to more specific terms (39):
ABCD1, ACTN3, AK4, ARL2, ATP7A, CBFA2T3, COXFA4L2, ETFRF1, IDE, IFNAR1, IFNG, IFNLR1, IL10RB, IL4, ISCU, MACROH2A1, MIR210, MLDHR, MLXIPL, NOP53, NUPR1, OAS1, OPN3, PARK7, PINK1,
PPIF, PRELID1, RHOA, SHMT2, SIRT3, SLC25A33, SLC35A4, SNCA, TEFM, TNF, TRAP1, TRPV4, UQCC2, VCP

Identifier: GO:0043457
Parent terms: is a regulation of generation of precursor metabolites and energy
Regulates: regulates cellular respiration
Child terms with annotated genes: negative regulation of cellular respiration (11); positive regulation of cellular respiration (15); regulation of aerobic respiration (29)
